Organism: Homo sapiens
Source: Enrichr library PFOCR Pathways 2023
Set type: genes read from a pathway figure of a published paper
Resource: https://pfocr.wikipathways.org/

Genes (9):
- SOD2 (superoxide dismutase 2)
- TRP53INP1
- CAT (catalase)
- TP53INP1 (tumor protein p53 inducible nuclear protein 1)
- ADAM9 (ADAM metallopeptidase domain 9)
- MMP9 (matrix metallopeptidase 9)
- IL26 (interleukin 26)
- MET (MET proto-oncogene, receptor tyrosine kinase)
- DCK (deoxycytidine kinase)

Gene list: PMC7933474 F1
Study: PMC7933474
